Organism: Mus musculus
Source: singleCellBase
Tissue: Brain

Markers, PMID 31768071 (4):
- Nkx2-1 (NK2 homeobox 1)
- Ascl1 (achaete-scute family bHLH transcription factor 1)
- Rbp1 (retinol binding protein 1, cellular)
- Nes (nestin)

Cell type: Ventral forebrain rgc, Brain
Papers: Stalled developmental programs at the root of pediatric brain tumors
